# GCCGUUG

Organism: Mus musculus
Source: miEAA, miRBase Seed family mature

microRNAs (1):
- mmu-miR-7240-3p
